Neuronal Ceroid Lipofuscinosies
Homo sapiens, Harmonizome dataset DisGeNET Gene-Disease Associations

Link: https://www.disgenet.org/browser/0/1/0/C1864670
Set type: disease
Association: gene-disease associations curated from genetic association studies
Measurement: genetic association by data aggregation from genome-wide association and other genetic association studies

Genes (51):
AGER, APP, ARSG, ATP13A2, ATP5MC1, CALD1, CAPN3, CAPN8, CLCN3, CLCN6, CLN3, CLN5, CLN6, CLN8, CPQ, CTSD, CTSF, DNAJC5, DPYSL2, FBXL3, GAD1, GAD2, GRN, KCNMA1, KCTD7,
LGALS1, MAPK13, MAS1, MECP2, MFSD8, NUCLEOLIN, PKD1, POLG, POU4F1, PPP5C, PPT1, PPT2, PRCD, PRPF6, PSAP, SLC39A7, SNCA, SOD2, TAC1, TARDBP, TBCK, TFEB, TMEM106B, TPP1, TRPM1,
ZDHHC15
